Gtf2a2 (general transcription factor II A, 2)
Mus musculus, ChIP-Atlas target genes

Method: ChIP-seq peaks within 5 kb of the transcription start site, averaged over public experiments; at most 1,000 genes are listed

Genes ranked by mean peak score (78):
- Wwox (WW domain-containing oxidoreductase)
- Tcstv3 (2 cell stage variable group member 3)
- Or6c213 (olfactory receptor family 6 subfamily C member 213)
- Abhd6 (abhydrolase domain containing 6)
- Esr1 (estrogen receptor 1 (alpha))
- Fam227b (family with sequence similarity 227, member B)
- Dtwd1 (DTW domain containing 1)
- Rasip1 (Ras interacting protein 1)
- Izumo1 (izumo sperm-egg fusion 1)
- Prkdc (protein kinase, DNA activated, catalytic polypeptide)
- Malt1 (MALT1 paracaspase)
- Kpna1 (karyopherin subunit alpha 1)
- Cldn34d (claudin 34D)
- Tent5c (terminal nucleotidyltransferase 5C)
- Rps29 (ribosomal protein S29)
- Nemf (nuclear export mediator factor)
- Oasl1 (2'-5' oligoadenylate synthetase-like 1)
- Vmn2r102 (vomeronasal 2, receptor 102)
- Znhit1 (zinc finger, HIT domain containing 1)
- Plod3 (procollagen-lysine, 2-oxoglutarate 5-dioxygenase 3)
- Asmt (acetylserotonin O-methyltransferase)
- Cbr3 (carbonyl reductase 3)
- Zfp263 (zinc finger protein 263)
- Crebzf (CREB/ATF bZIP transcription factor)
- Sugct (succinyl-CoA glutarate-CoA transferase)
- Mplkip (M-phase specific PLK1 intereacting protein)
- Brox (BRO1 domain and CAAX motif containing)
- Aida (axin interactor, dorsalization associated)
- Zfp598 (zinc finger protein 598)
- Sbno2 (strawberry notch 2)
- Naaa (N-acylethanolamine acid amidase)
- Gcgr (glucagon receptor)
- Vstm4 (V-set and transmembrane domain containing 4)
- Csf2ra (colony stimulating factor 2 receptor, alpha, low-affinity (granulocyte-macrophage))
- Zfp821 (zinc finger protein 821)
- H4c1 (H4 clustered histone 1)
- H3c1 (H3 clustered histone 1)
- H1f1 (H1.1 linker histone, cluster member)
- Ankar (ankyrin and armadillo repeat containing)
- Copz1 (coatomer protein complex, subunit zeta 1)
- Cdrt4 (CMT1A duplicated region transcript 4)
- Npm2 (nucleophosmin/nucleoplasmin 2)
- Cdh12 (cadherin 12)
- Proca1 (protein interacting with cyclin A1)
- Il31ra (interleukin 31 receptor A)
- Tex14 (testis expressed gene 14 intercellular bridge forming factor)
- Zrsr2-ps1 (zinc finger (CCCH type), RNA binding motif and serine/arginine rich 2, pseudogene 1)
- Commd1 (COMM domain containing 1)
- Trrap (transformation/transcription domain-associated protein)
- Slc5a6 (solute carrier family 5 (sodium-dependent vitamin transporter), member 6)
- Cad (carbamoyl-phosphate synthetase 2, aspartate transcarbamylase, and dihydroorotase)
- Atraid (all-trans retinoic acid induced differentiation factor)
- Tmem101 (transmembrane protein 101)
- Senp8 (SUMO peptidase family member, NEDD8 specific)
- Scn8a (sodium channel, voltage-gated, type VIII, alpha)
- Nefh (neurofilament, heavy polypeptide)
- Myo9a (myosin IXa)
- Ap1b1 (adaptor protein complex AP-1, beta 1 subunit)
- Taf12 (TATA-box binding protein associated factor 12)
- Eapp (E2F-associated phosphoprotein)
- Tmem125 (transmembrane protein 125)
- Trim12a (tripartite motif-containing 12A)
- Prickle1 (prickle planar cell polarity protein 1)
- Calr3 (calreticulin 3)
- 1700030K09Rik (RIKEN cDNA 1700030K09 gene)
- H4f16
- H2aj (H2J.A histone)
- Or9m2 (olfactory receptor family 9 subfamily M member 2)
- Zdhhc17 (zinc finger, DHHC domain containing 17)
- Rtkn (rhotekin)
- Dpep2 (dipeptidase 2)
- Sirt4 (sirtuin 4)
- Sspn (sarcospan)
- Grm7 (glutamate receptor, metabotropic 7)
- H3c11 (H3 clustered histone 11)
- H2bc22 (H2B clustered histone 22)
- H2ac22 (H2A clustered histone 22)
- H1f5 (H1.5 linker histone, cluster member)
